Organism: Caenorhabditis elegans
Source: WormEnrichr library GO Biological Process 2018
Set type: genes annotated to a Gene Ontology biological process

Genes (14):
- ima-3 (Importin subunit alpha-3)
- cyb-3 (G2/mitotic-specific cyclin-B3)
- npp-19 (Nucleoporin NUP35)
- dyf-11 (TRAF3-interacting protein 1)
- spg-7 (AFG3-like protein spg-7)
- ymel-1 (ATP-dependent zinc metalloprotease YME1 homolog)
- npp-18 (Nucleoporin SEH1)
- npp-3 (Nuclear Pore complex Protein)
- let-268 (Procollagen-lysine,2-oxoglutarate 5-dioxygenase)
- npp-22 (Nucleoporin ndc-1)
- hip-1 (STI1 domain-containing protein)
- adt-2 (A disintegrin and metalloproteinase with thrombospondin motifs adt-2;Peptidase M12B domain-containing protein)
- npp-1 (Nucleoporin Nup54 alpha-helical domain-containing protein)
- him-10 (Kinetochore protein Nuf2 homolog)

Set: protein complex subunit organization (GO:0071822)
